Organism: Mus musculus
Source: Mouse Genome Informatics, Mammalian Phenotype annotations of single-gene genotypes

Genes whose perturbation gives this phenotype (22):
- ples: ples/ples
- Tyr (tyrosinase): Tyr<em5Ove>/Tyr<em5Ove>; Tyr<c>/Tyr<em5Ove>
- Pedc: Pedc/Pedc<+>
- chtl: chtl<2J>/chtl<2J>
- dj: dj/dj
- Oca2 (oculocutaneous albinism II): Oca2<p-x>/Oca2<p-x>
- Cal7: Cal7/Cal7<+>
- Kit (Kit proto-oncogene receptor tyrosine kinase): Kit<W-2Btlr>/Kit<+>
- skc15: skc15/skc15 PMID:12955145
- Mut640: Mut640/Mut640<+>
- Kitl (kit ligand): Kitl<Sl>/Kitl<+>; Kitl<Sl-21J>/Kitl<+>; Kitl<Sl-22J>/Kitl<+>
- Hps6 (HPS6, biogenesis of lysosomal organelles complex 2 subunit 3): Hps6<ru-7J>/Hps6<ru-7J>
- Mc1r (melanocortin 1 receptor): Mc1r<taw>/Mc1r<taw> PMID:15653560
- Hps1 (HPS1, biogenesis of lysosomal organelles complex 3 subunit 1): Hps1<ep>/Hps1<ep> PMID:6031677; Hps1<ep>/Hps1<ep> PMID:12847290; Hps1<ep-7J>/Hps1<ep-7J>
- Ap3b1 (adaptor-related protein complex 3, beta 1 subunit): Ap3b1<pe-15J>/Ap3b1<pe-15J>; Ap3b1<pe-16J>/Ap3b1<pe-16J>; Ap3b1<m1Btlr>/Ap3b1<m1Btlr>
- Mitf (melanogenesis associated transcription factor): Mitf<Mi-H>/Mitf<+> PMID:11929848; Mitf<Rorp>/Mitf<+> PMID:11929848; Mitf<Mi-b>/Mitf<+> PMID:8947051; 2 more
- oda: oda/oda
- Bloc1s3 (biogenesis of lysosomal organelles complex-1, subunit 3): Bloc1s3<rp>/Bloc1s3<rp> PMID:7203014
- anem: anem/anem PMID:16972005
- Hps5 (HPS5, biogenesis of lysosomal organelles complex 2 subunit 2): Hps5<ru2-Btlr>/Hps5<ru2-Btlr>; Hps5<ru2-3Btlr>/Hps5<ru2-3Btlr>
- uwl: uwl/uwl
- Lyst (lysosomal trafficking regulator): Lyst<bg-16J>/Lyst<bg-16J>; Lyst<bg-Btlr>/Lyst<bg-Btlr>; Lyst<bg-10J>/Lyst<bg-10J>; 2 more

Phenotype: decreased ear pigmentation
visually detectable dilution of pigment present in the outer ear
Identifier: MP:0011279
Synonyms: ear hypopigmentation; reduced ear pigmentation
Parent terms: is a abnormal ear pigmentation; is a hypopigmentation
